diapedesis
Homo sapiens, miEAA, miRPathDB GO Biological process mature

microRNAs (6):
hsa-miR-126-3p, hsa-miR-33b-5p, hsa-miR-1184, hsa-miR-31-3p, hsa-miR-33a-5p, hsa-miR-218-1-3p
